Organism: Homo sapiens
Source: Harmonizome dataset GO Biological Process Annotations 2015
Set type: biological process

Genes (1459):
ANP32A, ADRA1A, NUPR1, BIRC3, BRCA1, PLCE1, RASL10A, TGFB1, RAB5A, PIKFYVE, ERN1, FGFR2, RAB3B, FGF4, TYK2, POU4F2, MAST1, GTSE1, TAB2, SRPK1, CARD9, NFKBIA, PSMD2, RAB11B, ARL4C,
HACD3, HTRA2, HIPK1, PHACTR4, RFXANK, ILK, SOCS7, STAT3, IRAK1BP1, RHOC, PLCH1, BAD, CA8, FGFR3, MIF, AVP, PRKCQ, WSB1, MAPK14, CHUK, PSME4, GUCY1B1, PTEN, NFKBIL1, RGS14,
PTGFR, CASS4, RASGEF1B, RAB4B, CFL1, RHOJ, CCDC88A, GPR155, LAT, CCR2, PIK3C2B, ADM, ATP1B1, STMN1, MC1R, XIAP, FNIP2, RAB22A, RHOBTB1, MTOR, IRAK2, OXTR, SRPRB, ATP2A1, MED1,
NFATC4, ZBTB33, RAB15, NET1, RGL1, ZNF622, DOK5, RHEBL1, DUSP28, PPP1R13B, SYNGAP1, BRAP, SPSB3, NGF, ADRA2A, EPHA5, RRAGC, ERCC6, SLC9A1, GFRAL, BAK1, HTR2B, ASB18, ARHGEF1, IRS2,
ADGRL1, PRKCD, TNFRSF10B, GRAP, SIRT1, RASGEF1A, TSSK1B, PLCB3, NCALD, MAP3K19, SLK, IER3, CD36, PLA2G4C, RHOV, RHOD, AIF1, PSMA1, PRKD2, RGS19, MCF2, PDZD8, OCRL, TP63, ATF4,
FOXO3, CILK1, FGD2, RASA2, TAGAP, PAK5, UNC13A, RELB, ARL5C, HIPK2, DUSP10, DYNLL1, MAS1, MUC1, STARD8, GNA13, COP1, PARK7, IRS1, STK24, HSPB1, CASQ2, AXL, IL31RA, MEF2A,
TSC2, DGKI, ERBB4, ARL15, RHOT1, TP73, NISCH, PRKCG, AGTR2, CELSR1, RAB19, NMUR2, GUCY2C, DOCK8, FAT4, BCL2L11, MAP3K12, MAD2L2, ATM, ARL14, SOCS6, RAB30, IRAG1, PSMA2, LRRK2,
NR4A1, DNAJC27, PDGFRA, RAB2A, RHOH, FGF1, SH2B2, RAB3D, FLRT1, PSMB1, PSMD6, RB1CC1, GAB1, ARAP1, ARHGEF9, TSSK6, TAOK3, ITSN1, APAF1, PRKACA, LRRK1, PDE3A, G3BP1, RASGEF1C, P2RY12,
RHOG, RB1, RPS6KA6, DYNLL2, TMEM109, NRG1, NLRC3, RHBDD3, RAPGEF3, PRL, RASGRF1, ARHGAP31, FAM13B, PPP1R1B, SOCS1, PSEN2, DOCK5, DLC1, SAV1, DAPK1, PLA2G1B, RAB34, NRG3, ADCY5, MDM4,
PLCD4, EGFR, SIK2, YWHAE, DOCK1, KMT2C, RERGL, PLN, IL33R, FOXM1, CDC42BPB, GH1, PGAM5, STK38L, SMAD4, ASB7, KISS1R, RASSF5, ULK1, RASA3, FMN2, BTC, TBK1, PSMA3, DYRK2,
TOLLIP, STK10, PINK1, WNT1, FGF2, PAK4, GDI2, PSMD5, WSB2, RALGPS2, TANK, ASB16, CDC42EP3, FGF23, SOX9, TRIB3, MYO18A, PSMB11, STAT1, KCNH5, PSMB7, CLIC2, NPR1, CORO2A, MSH2,
PDE9A, MAPK8IP2, SESN2, IFNL2, RGL3, CDKN2A, SOD2, MAP4K2, BCAP31, TSSK4, RGS12, JMY, FARP2, ARHGAP45, KAT5, ASB10, KIT, RND3, OGT, RELA, SH3BP5, RSU1, GNB1, REL, IFNL1,
PSMD13, RHOQ, ARHGAP11B, ARHGEF28, TFDP1, PLCG1, PAXIP1, BCR, OTULIN, CRADD, EFS, ARHGAP18, SART1, REM1, RAB39B, EPS8, TSSK2, CDC42EP4, CDC42, PSMD14, ARHGAP30, TAB1, PSMD4, GH2, IGF1,
SMAD1, MT1X, STAT5A, CTR9, ST20, PERP, MAP4K4, UBE2N, PRR5L, CAMKK2, DEPTOR, GATA3, BATF, TNS2, P2RY11, MERTK, MAP3K14, NKIRAS2, SOS1, PYCARD, FRS2, RASL11A, CTSH, PI4KA, IRAK4,
GPX1, MMS19, RPS27A, IFNAR1, CASQ1, IRF7, ARL4A, SMAD2, BRSK1, MCL1, RAPGEF6, THEM4, FOXO4, EIF4EBP1, SNW1, NOS1, UNC13C, GAL, RPTOR, TP53BP2, CASP2, PSMB8, PPP2R1A, CRKL, MAP2K3,
SELENOK, RALGDS, NCS1, LYN, PLEKHG5, GPS2, PLCL1, RASSF1, ITPR2, NDRG1, CCN2, RGS11, RAB29, ASB9, HIC1, RPS6KB2, JAK3, CCDC88C, PLEK2, EDN2, RIPK3, RAB27B, AEN, SCN2A, PSMA4,
FGFR4, GHRHR, SMAD5, LACRT, NYAP1, PRKAG2, PIK3CG, ZNF385B, PDE8A, FER, PLCB1, SMAD7, EDNRA, MEN1, ARAP3, TRAF3IP2, RAB43, HRAS, S100A1, MAPK13, YWHAH, LCK, XPA, UBE2K, ARHGAP33,
JUN, TP53TG5, RCAN3, YWHAZ, VSNL1, EDA2R, GADD45A, CXCR4, CD209, GSTM2, NOD2, AGAP2, MT3, WASF1, SNIP1, RIGI, SNRK, ENG, PSMC5, PAK2, RASEF, RRAD, PSMD1, TIAM2, UBA52,
PPP3CC, FGF17, AGT, MAP3K13, NEK1, FAM13A, RAB12, CCM2, IQGAP1, PIK3C2G, RAB33A, PRKDC, SS18, MBD4, PLK3, ARHGAP19, RPS6KA1, PRKG1, PIK3R2, MRAS, CUL2, ARHGAP10, TAOK2, CD3E, RAB1A,
USP28, DGKZ, RAB5B, DOCK2, IKBKB, RAB5C, MLH1, MAP3K20, SLC8A1, RAPGEF5, NPY2R, LY96, CYLD, KRIT1, GPR143, STYXL1, UBC, NEK4, TFF2, DAB2IP, E2F2, DGKE, PREX2, IL4R, PIAS1,
SRC, PPP1R17, DOK2, FYN, MAP2K4, PTAFR, RAB3C, CAPS, WWTR1, CCL3, STAT4, ADORA2B, KCNH8, PPM1F, HMOX1, HUNK, SMAD9, SQSTM1, GHRH, CRIP1, SDCBP, ARL11, NPHS1, CASP4, GUCY1A2,
STAC3, LIMK1, CARHSP1, TRAF2, BTK, MAVS, PIK3CA, PKD2, INPP5B, TEAD1, DUSP1, SMPD2, ABI2, ADAM15, RHOU, LATS2, DDX5, TIRAP, RAB40AL, MAP2K6, ATF1, ALK, PLK2, CXCL1, RAB17,
CSH1, ARFGEF2, TGFBR1, MYO6, SOCS3, EP300, CCNA2, EPS8L1, ASB4, DOCK7, RRAS, CDC42EP5, DOK4, MAP4K1, PSMD10, PLCH2, DIABLO, AKT1, CASP14, EREG, STK38, KRAS, DIRAS1, AKAP11, NRG4,
KSR1, UACA, DUSP3, RHOBTB2, MOB1A, PLVAP, TNRC6B, TMBIM6, HBEGF, PRODH, PLCL2, RAP2B, STK25, RASGRP4, CNIH4, PSMA7, TNIP2, RASD2, SHOC2, STK11, PDE8B, PPP1R9A, POLB, ZAP70, ING4,
PPP3CA, CAMK2D, DAB1, TMEM100, PRLR, CIDEB, ARF1, GUCY2F, PRKCE, PPP1R9B, ASB13, PRKCI, ADGRG1, CAV1, MAP4K3, FGD1, WASF2, PSME2, SDCBP2, ARHGAP1, CYCS, IFNL3, NDST1, PIK3C3, CDC42EP1,
RAP1B, NYAP2, PPP3CB, BHLHA15, RTKN, CD80, FOS, DOCK3, ARL5B, DNMBP, RAB7A, MAP3K4, YAP1, OBSCN, MOS, DDAH2, IGF1R, PKD1, DEPDC4, ARHGAP17, YWHAB, PDK1, ITGB1BP1, RET, PLCB4,
ROCK2, PSMB5, RHOB, EPS8L2, NBN, RAB37, NCKAP1, ADCY6, YWHAG, ASB11, KSR2, ZP4, SELE, COL1A2, ARHGAP5, ARHGAP9, RIT2, RAB36, PRKACB, PSMA6, IL18, DDIT4, UBB, BRK1, PDCL,
RPS6KA2, RAB21, OXSR1, ANK2, BCL3, ARF4, ARL6, MCU, DEDD2, MAEL, PSMD7, RPS6KA3, MAPK3, KCNH1, MAPK15, ARL13B, APOA1, PAX2, RAB13, DMD, RGL2, MAPK6, MAP3K5, WWC1, SYDE2,
DCDC2, FGF9, TAOK1, PRKCA, PLEKHM3, ASB8, REM2, SHISA5, SH2B1, DMTN, PSME3, ARHGAP32, RAB1B, TNRC6C, TIFA, PRKCH, RGS7, NFATC1, ARHGAP6, ARL9, RAB33B, MAPK10, RAB35, FGF22, LAT2,
CHAC1, NCR1, DIRAS2, ARL1, NMT1, TNFAIP3, RAB7B, MAPKAPK3, EI24, PLCB2, NTRK1, TJP1, GUCY1A1, ARHGDIG, NMUR1, DNAJC10, GAB2, NFKB1, RAB40B, STRADA, PML, MAPK1, MAPKAP1, HINT1, SIRT2,
DGKK, PHLPP1, RRP8, RASGRP2, STARD13, RGL4, IRF3, PHLPP2, TBXA2R, PMAIP1, NRG2, RASGRP1, AGO1, IFIH1, ELK1, MAPKAPK5, ARHGAP22, FOXO1, ARL8A, AVPR1A, TEAD4, STAC2, ADAM17, APOE, TLK1,
SIAH2, CASP9, GNAZ, DCHS1, MAP2K2, PREX1, DUSP19, TNF, MAP2K7, VANGL2, TGFBR3, CUL5, RAB42, RGS9, CDKN1B, CLEC4M, PDK2, LINGO1, DIRAS3, PLCG2, EDN1, ARHGEF5, STK39, TOPORS, ARHGAP35,
ITPR1, RAF1, IKBKE, RPS6, JAK2, SPSB2, TRAF6, A2M, PPM1L, PDE2A, ARHGDIA, HTR2A, DHCR24, DEPDC5, AMOTL2, CD24, MAPK12, LMTK1, FGF7, ARL4D, VAV3, SPSB4, NEK11, CHN2, TAX1BP3,
NLK, AGAP1, PRKCZ, ARL5A, AKAP6, SH2B3, PLXNB1, DUSP9, MAFA, BCL2L2, ADCYAP1R1, ARAP2, RERG, TNRC6A, CREB1, NTRK2, RHEB, CD40, GPRC6A, DMRT1, GNAI2, CRYAB, MAPK8, PSMA5, LGALS12,
ADCY4, DGKB, INS, ARHGEF17, RIN2, MAPK9, FGF16, PIP4K2B, PTPN6, DVL1, RALB, RNF7, DUSP4, TRIO, CXCL8, PSMD9, RAPGEF2, SMAD3, RASL12, CHEK2, C1QBP, TNFRSF1B, IFNAR2, MAP3K7, GRAP2,
PLCZ1, DGKQ, ATRX, PRKAG3, HDAC4, HACE1, MAPK7, CDIP1, APBB2, MOAP1, SGSM3, YWHAQ, ADCY1, CD19, SHANK3, PSMB6, SMAD6, ADCY3, RAB14, RAB8B, CDKN1A, PDCD10, ACOT11, DOCK10, PSME1,
BAG1, GEM, FGF13, SHC3, PTPN1, NDUFS4, WNK1, RAB9A, NOD1, SH2D3A, CSPG4, BAG4, BAG6, CCL2, PSMC2, AGO4, ITPKB, TULP4, BMF, AGO2, HTR5A, MAP4K5, DEPDC7, NEUROD1, BLNK,
WNK3, MAP3K1, RHOA, SOCS2, AVPR2, PLCD3, DEPDC1B, GRB2, FKBP1B, AKT1S1, SOX4, CASP7, IQGAP2, RUNDC3A, PSMB2, LATS1, SCG2, DAPK2, MKNK1, E2F7, PSMC1, ARHGAP25, RALA, STK17B, RAB24,
ARHGEF3, DCLK1, PRKAR1A, FGF18, RASA1, CD28, ARF5, PRKAR2A, PTGER4, MAPKAPK2, IKBKG, EPHA2, CCR5, FGF3, NFAM1, ITGAV, PPP3R1, PAG1, FLRT2, TLR4, FLRT3, EIF2AK3, C15orf62, ARHGEF12, PIK3R1,
DGKH, PATJ, AGTR1, IL1B, NSMCE1, ASB15, STK17A, CDK1, EPGN, LSM14A, TRIP10, CNIH2, MCF2L, ITK, MLST8, MAP3K10, MLXIPL, MLLT11, MCTP1, MEF2C, PSMD12, DEPDC1, EDN3, USP8, DGKG,
MARK1, ABL1, DCX, GDI1, ITPR3, RIMS2, ZP3, PSMB9, PIK3C2A, ARHGAP36, PIK3CD, GAS6, TNFRSF1A, GZMB, MYO9B, MOV10, ROPN1B, AMOTL1, FGF8, PLEKHA1, NPHP4, DEF8, PPP1R1A, COA8, RABL2B,
PI4KB, ASB2, BRAF, TRIB1, SFN, BRCA2, RALGAPB, RAB40C, CD14, CTNNAL1, CDC5L, ASB12, NEURL2, TJP2, THOP1, PLEKHM1, PRPF19, RABL6, USP10, ARHGAP24, BCL6, BCL2A1, ARHGAP12, CYFIP1, PIDD1,
DDAH1, ARL13A, CASP12, ERO1A, MAP3K11, TEC, ARL16, CCL11, RASAL1, ASB17, RAB6B, HRC, GMIP, SHC4, KCNH4, TBL3, SPHK1, ARHGAP39, TAB3, SYDE1, PCLO, PIK3CB, RASD1, TLR3, KL,
NHERF4, TRIM23, CDK2, NMI, UNC13B, TYROBP, RAP1A, INPP5F, CYP1B1, JAK1, PDGFA, RAB2B, RP1, CASP3, MARK2, SRGAP2, TEAD3, PLCD1, FIS1, IRAK1, PSMC6, PTH, SOCS4, CDC42BPG, NPR3,
IFT22, PRKD3, NSMAF, STK3, TLK2, TLR8, DDX3X, RACGAP1, CPLANE2, DOCK11, KNDC1, PSMB4, RAB27A, CNKSR1, PPP1R1C, GHR, KDR, IFT122, PTK2B, RABIF, RAC3, PHLDA3, CASP8, STAT2, FGF20,
ELMO1, DLG5, RAB28, ADCYAP1, TP53, FNIP1, FGD4, ARFIP2, MAPK4, BIRC2, CHN1, RYR2, MAPK11, PDE4D, RAB8A, SRGAP3, PLD2, RRAS2, BAX, CLCF1, HRH1, ADCY10, PAK6, WNK4, PDGFB,
LCP1, RAB20, PSMB10, ERBB2, ARHGAP44, CDH13, HASPIN, STAC, VAV2, PGAP2, PSMB3, GCK, NOS2, SGPP1, GRIP1, FYB1, GUCY2D, PTGDR2, RHOF, CXCR3, RALBP1, DGKA, ATP1A2, ADRA2B, RASGRP3,
AKAP13, IFITM1, BID, MYO9A, PDGFRB, MAP3K15, RAB6A, MSH6, ADCY7, SOS2, BCL2L10, SOX11, DVL3, MINK1, PSMD8, DAPK3, RAP2C, ASB5, RPS6KB1, TNFRSF19, AMOT, GSK3A, DCDC2B, DOCK4, SPSB1,
CBLB, ARHGAP15, ARHGEF2, DGKD, ARHGAP11A, NKIRAS1, MOB1B, RREB1, LAX1, PSMA8, NOS3, MAP3K8, AZI2, DCLK2, GCG, PTPN11, BNIP3, TRIAP1, PRKACG, FKBP8, RAB40A, RAC2, ERN2, E2F1, RPS6KA4,
IQGAP3, LARP1, PSMD3, G3BP2, CUL4A, GREM1, ECT2, ADCY2, SP100, DVL2, PLEK, PLD1, DNAJA3, DISC1, PDX1, PPP2CA, MKNK2, PRKAR2B, GSTO1, ARL6IP5, RALGPS1, CNTLN, RABL3, CIT, MDM2,
ITCH, RHOBTB3, RND2, ARL8B, ARL10, STK4, PDPK1, RAC1, ERAS, ARHGEF16, EIF4EBP2, MAP2K5, KLB, MAP2K1, TRAIP, PSMF1, ARHGDIB, ADRA1B, RASA4, NRGN, NGEF, MAP3K3, FGF5, NRTN, ARHGEF18,
DUSP7, RBM4, FGFR1, PPP2R5D, PFKFB1, ARHGAP8, CNIH1, FPR1, MYC, RPS6KA5, ARHGAP29, ERBB3, KCNC2, CLNK, NUDT4, KALRN, ARHGEF11, RAPGEFL1, ZFP36, RAB39A, ARHGAP23, CACNA1C, MCTP2, MYBBP1A, NKX3-1,
ARHGEF7, RAB41, NRK, ARHGAP4, PIK3R5, TICAM1, TNIK, DOK1, ASB14, PSMC3, PRKCB, RAB6C, IFT27, EGF, ARHGAP26, ARF3, STAT5B, CNIH3, GML, FLCN, CHP1, LTK, RAB3A, RAB11A, NFKB2,
DBNL, PRKD1, RAB18, ADRB1, SIPA1, WWOX, TNK2, RPS27L, RAB23, TYRO3, RAP2A, TEK, CAB39, RAB26, BCL2L1, CISH, ADCY9, RAB25, STAMBP, DUSP6, DOCK6, MELK, KITLG, SHC1, RAPGEF4,
PSMD11, GNB1L, BCL2, GNA12, RAB10, NPR2, BRSK2, RICTOR, WNK2, SRPK2, FCGR1A, PPP4C, DOCK9, ASB6, TRAT1, GPS1, RASA4B, RAB4A, GLP1R, VAV1, BMX, KCNH2, ARF6, SIRPG, TFAP4,
FGF10, PRKCSH, HOMER2, ZNF675, SOCS5, ARL3, BLK, RASL11B, ARL2, AGAP3, NF1, PSEN1, CD86, SBK2, PAK3, SMC1A, RASL10B, RABL2A, PAK1, ABR, TIAM1, PSMC4, STRADB, DOK3, ARFRP1,
RAB9B, CCL5, CDC42BPA, RIPK2, IFI16, RAB31, ARHGAP20, RHOT2, KCNH3, FGF6, RASGRF2, DDIT3, SRGAP1, ADCY8, CUL3, AIFM1, DCDC1, BCAR3, RCAN2, CSF1R, FHIT, ARAF, ATF2, TEAD2, SH2D3C,
OPHN1, RAB32, SHC2, CAMK4, BOK, ASB1, NRAS, AGO3, RGS6, CUL1, GSK3B, RCAN1, TSSK3, SETX, RAB38, ROCK1, FGD3, SGK2, RAN, ARHGEF6, TREM1, FGF19, CEP63, TNFSF11, TMPRSS6,
RAPGEF1, ROR2, PLEKHG2, RND1, MAGI3, GSN, IGFBP5, EDNRB, RIT1

Set: intracellular signal transduction
The process in which a signal is passed on to downstream components within the cell, which become activated themselves to further propagate the signal and finally trigger a change in the function or state of the cell. (Gene Ontology, GO_0035556)
Link: http://amigo.geneontology.org/amigo/term/GO:0035556
